Gene set: WEDELOLACTONE
Species: Homo sapiens
Database: Harmonizome dataset DGIdb Drug Targets 2026
Description: A member of the class of coumestans that is coumestan with hydroxy substituents as positions 1, 8 and 9 and a methoxy substituent at position 3. (Chemical Entities of Biological Interest Ontology, CHEBI_10037)
Link: https://dgidb.org/results?searchType=drug&searchTerms=WEDELOLACTONE
Set type: drug
Association: protein-drug associations by data aggregation and curation
Measurement: association by data aggregation

Genes (11):
CBR1 NFKBIA MAPK3 CBFB RUNX1 MAPK1 BLM THRB RECQL APEX1 POLK
